Neural cell adhesion molecule 1 (NCAM1)
Therapeutic Target Database, clinical trial target

Gene: NCAM1
Synonyms: NCAM-1; NCAM; N-CAM-1; MSK39; CD56
Function: This protein is a cell adhesion molecule involved in neuron-neuron adhesion, neurite fasciculation, outgrowth of neurites, etc.

Drugs by highest clinical status
Phase 1/2: CD56-specific gene-engineered T cells (car-t-cell-therapy); CD56 CAR T cells (car-t-cell-therapy)
Phase 1: CART-56 cells (car-t-cell-therapy)
Clinical trial: CAR-T cells targeting CD56 (car-t-cell-therapy)
